Compounds and their targets, DGIdb
Organism: Homo sapiens

METHAPYRILENE HYDROCHLORIDE: KCNH2 (DTC); HRH1 (inhibitor; ChEMBL)
S-(+)-FLUOXETINE HCL: KCNH2 (DTC); IDH1 (DTC)
MMV665817: KCNH2 (DTC); IDH1 (DTC); GLP1R (DTC)
R(-)-APOCODEINE HCL: KCNH2 (DTC); MPHOSPH8 (DTC); RAD52 (DTC)
GNF-PF-4791: KCNH2 (DTC); POLB (DTC)
MMV006587: KCNH2 (DTC); RAD54L (DTC)
BEMESETRON: KCNH2 (DTC); RGS4 (DTC)
SKF89976A: KCNH2 (DTC); SLC6A1 (inhibitor; GuideToPharmacology)
CITALOPRAM HYDROBROMIDE: KCNH2 (DTC); SLC6A4 (inhibitor; ChEMBL)
SJ000157363: KCNH2 (DTC); SMAD3 (DTC)
ANTIANXIETY AGENT: KCNH2 (NCI)
GREPAFLOXACIN: KCNH2 (PharmGKB)
TERODILINE: KCNH2 (PharmGKB)
DESMETHEYLASTEMIZOLE: KCNH2 (TTD)
ALEMCINAL: KCNH2 (TTD); MLNR (agonist; GuideToPharmacology)
RPR260243: KCNH2 (activator; DTC, GuideToPharmacology)
A-935142: KCNH2 (activator; GuideToPharmacology)
VU0405601: KCNH2 (activator; GuideToPharmacology)
PD-307243: KCNH2 (activator; GuideToPharmacology)
KB-130015: KCNH2 (activator; GuideToPharmacology)
NS3623: KCNH2 (activator; GuideToPharmacology)
ICA-105574: KCNH2 (activator; GuideToPharmacology); KCNH1 (inhibitor; GuideToPharmacology)
NS1643: KCNH2 (activator; GuideToPharmacology); KCNH6 (activator; GuideToPharmacology); KCNMA1 (activator; GuideToPharmacology)
SOTALOL HYDROCHLORIDE: KCNH2 (blocker; ChEMBL, DTC); ADRB1 (inhibitor; ChEMBL); ADRB2 (inhibitor; ChEMBL)
DISOPYRAMIDE: KCNH2 (blocker; DTC, GuideToPharmacology, PharmGKB); SCN5A (PharmGKB, TEND, TTD, TdgClinicalTrial); CYP2D6 (PharmGKB)
BEKM-1: KCNH2 (blocker; GuideToPharmacology)
AZD3778: KCNH2 (blocker; GuideToPharmacology); CCR3 (inhibitor; GuideToPharmacology); HRH1 (inhibitor; GuideToPharmacology)
ERGTX-1: KCNH2 (blocker; GuideToPharmacology); KCNH6 (inhibitor; GuideToPharmacology)
MK-7145: KCNH2 (blocker; GuideToPharmacology); KCNJ1 (blocker; GuideToPharmacology)
HALOFANTRINE: KCNH2 (blocker; GuideToPharmacology); SNAP91 (TTD)
APETX-1: KCNH2 (inhibitor; GuideToPharmacology)
LUF7244: KCNH2 (modulator; GuideToPharmacology)
γ-KTX1.7: KCNH6 (inhibitor; GuideToPharmacology); KCNH2 (blocker; GuideToPharmacology)
GLYMIDINE: KCNJ1 (TEND, TdgClinicalTrial); KCNJ10 (TTD)
PMID26004420-Compound-US20140031349D: KCNJ1 (TTD)
PMID26004420-Compound-US20140142115A: KCNJ1 (TTD)
PMID26004420-Compound-US20140309213B: KCNJ1 (TTD)
PMID26004420-Compound-WO2010129379A: KCNJ1 (TTD)
PMID26004420-Compound-WO2010129379B: KCNJ1 (TTD)
PMID26004420-Compound-WO2012058134B: KCNJ1 (TTD)
